# nutritional deficiency disease

Organism: Rattus norvegicus
Source: Alliance of Genome Resources disease annotations
Evidence codes: IDA direct assay; IEA electronic annotation; IEP expression pattern

A nutrition disease that is characterized by deficiency of a nutritional element, such as a vitamin, mineral, carbohydrate, protein, fat, or general energy content.

Associated genes (40):
- Agxt (alanine--glyoxylate aminotransferase): marker, IEP PMID:12544342
- Bglap (bone gamma-carboxyglutamate protein): implicated, IDA PMID:3105848
- Ca14 (carbonic anhydrase 14): marker, IEP PMID:24634117
- Ca2 (carbonic anhydrase 2): marker, IEP PMID:17761013; IEP PMID:24634117
- Cbs (cystathionine beta synthase): marker, IEP PMID:15845641
- Cyp1a2 (cytochrome P450, family 1, subfamily a, polypeptide 2): marker, IEP PMID:16520233
- Cyp24a1 (cytochrome P450, family 24, subfamily a, polypeptide 1): marker, IEP PMID:26694996 | marker via orthology, IEA based on CYP24A1 (Hsa)
- Cyp26a1 (cytochrome P450, family 26, subfamily a, polypeptide 1): marker, IEP PMID:22554462
- Cyp27b1 (cytochrome P450, family 27, subfamily b, polypeptide 1): marker via orthology, IEA based on CYP27B1 (Hsa) | implicated via orthology, IEA based on CYP27B1 (Hsa)
- Cyp2c11 (cytochrome P450, subfamily 2, polypeptide 11): marker, IEP PMID:11724755
- Cyp2r1 (cytochrome P450, family 2, subfamily r, polypeptide 1): marker via orthology, IEA based on CYP2R1 (Hsa)
- Cyp4a2 (cytochrome P450, family 4, subfamily a, polypeptide 2): marker, IEP PMID:11724755
- Dgat1 (diacylglycerol O-acyltransferase 1): marker, IEP PMID:17047345
- Dhcr7 (7-dehydrocholesterol reductase): implicated via orthology, IEA based on DHCR7 (Hsa)
- Gc (vitamin D binding protein): implicated via orthology, IEA based on GC (Hsa) | marker via orthology, IEA based on GC (Hsa)
- Hamp (hepcidin antimicrobial peptide): marker, IEP PMID:19217259
- Hmgcr (3-hydroxy-3-methylglutaryl-CoA reductase): marker, IEP PMID:26694996
- Igf1 (insulin-like growth factor 1): marker, IEP PMID:20404036
- Il6 (interleukin 6): marker, IEP PMID:9566989
- Insig2 (insulin induced gene 2): marker, IEP PMID:26694996
- Insr (insulin receptor): marker, IEP PMID:19880292
- Ireb2 (iron responsive element binding protein 2): marker, IEP PMID:22154532
- Ldlr (low density lipoprotein receptor): marker, IEP PMID:26694996
- mt-Cytb (cytochrome b, mitochondrial): marker, IEP PMID:5954822
- Mthfr (methylenetetrahydrofolate reductase): marker, IEP PMID:15845641
- Mtr (5-methyltetrahydrofolate-homocysteine methyltransferase): marker, IEP PMID:15845641
- Nadsyn1 (NAD synthetase 1): implicated via orthology, IEA based on NADSYN1 (Hsa)
- Nr4a2 (nuclear receptor subfamily 4, group A, member 2): marker, IEP PMID:28365874
- Nsf (N-ethylmaleimide sensitive factor, vesicle fusing ATPase): marker, IEP PMID:23995663
- Retn (resistin): marker, IEP PMID:21994008
- Slc30a2 (solute carrier family 30 member 2): implicated via orthology, IEA based on SLC30A2 (Hsa)
- Slc30a3 (solute carrier family 30 member 3): marker, IEP PMID:24634117
- Slc34a1 (solute carrier family 34 member 1): marker, IEP PMID:15355967
- Slc39a13 (solute carrier family 39 member 13): marker, IEP PMID:20859692
- Slc4a1 (solute carrier family 4 member 1 (Diego blood group)): marker, IEP PMID:17804457; IEP PMID:3458208
- Sod1 (superoxide dismutase 1): marker, IEP PMID:15337829
- Srebf2 (sterol regulatory element binding transcription factor 2): marker, IEP PMID:26694996
- Sult2a1 (sulfotransferase family 2A member 1): marker, IEP PMID:26694996
- Vcam1 (vascular cell adhesion molecule 1): marker, IEP PMID:21512820 | marker via orthology, IEA based on VCAM1 (Hsa)
- Vdr (vitamin D receptor): marker via orthology, IEA based on VDR (Hsa) | implicated via orthology, IEA based on VDR (Hsa)

Further genes annotated to more specific terms (110):
- Akp3 (alkaline phosphatase 3, intestine, not Mn requiring)
- Ngf (nerve growth factor)
- Apoe (apolipoprotein E)
- Cyp3a2 (cytochrome P450, family 3, subfamily a, polypeptide 2)
- Ggcx (gamma-glutamyl carboxylase)
- Cyp3a9 (cytochrome P450, family 3, subfamily a, polypeptide 9)
- Tfrc (transferrin receptor)
- Cblif (cobalamin binding intrinsic factor)
- Btg1 (BTG anti-proliferation factor 1)
- Hp (haptoglobin)
- Hfe (homeostatic iron regulator)
- Alpp (alkaline phosphatase, placental)
- Mbd2 (methyl-CpG binding domain protein 2)
- Kat5 (lysine acetyltransferase 5)
- Mtrr (5-methyltetrahydrofolate-homocysteine methyltransferase reductase)
- Cyp3a62 (cytochrome P450, family 3, subfamily a, polypeptide 62)
- Trpm6 (transient receptor potential cation channel, subfamily M, member 6)
- Cd40lg (CD40 ligand)
- Mmachc (metabolism of cobalamin associated C)
- Cldn16 (claudin 16)
- Atp1a1 (ATPase Na+/K+ transporting subunit alpha 1)
- Crp (C-reactive protein)
- Slc34a3 (solute carrier family 34 member 3)
- Fgf2 (fibroblast growth factor 2)
- Ece1 (endothelin converting enzyme 1)
- Slc19a2 (solute carrier family 19 member 2)
- Gpx3 (glutathione peroxidase 3)
- C1qa (complement C1q A chain)
- Dnmt1 (DNA methyltransferase 1)
- Rragd (Ras-related GTP binding D)
- Cyp2c55 (cytochrome P450, family 2, subfamily c, polypeptide 55)
- Itga2 (integrin subunit alpha 2)
- Slc46a1 (solute carrier family 46 member 1)
- Ednra (endothelin receptor type A)
- Pon1 (paraoxonase 1)
- Gpx1 (glutathione peroxidase 1)
- Pomc (proopiomelanocortin)
- Alpi (alkaline phosphatase, intestinal)
- Prdx1l1 (peroxiredoxin 1-like 1)
- F8 (coagulation factor VIII)
- Bche (butyrylcholinesterase)
- Gsr (glutathione-disulfide reductase)
- Sod2 (superoxide dismutase 2)
- Tf (transferrin)
- Slc40a1 (solute carrier family 40 member 1)
- Ahcy (adenosylhomocysteinase)
- Dmp1 (dentin matrix acidic phosphoprotein 1)
- Fos (Fos proto-oncogene, AP-1 transcription factor subunit)
- Cyp19a1 (cytochrome P450, family 19, subfamily a, polypeptide 1)
- Slc19a3 (solute carrier family 19 member 3)
- Hcfc1 (host cell factor C1)
- Baat (bile acid CoA:amino acid N-acyltransferase)
- Egf (epidermal growth factor)
- Cst3 (cystatin C)
- Ccl2 (C-C motif chemokine ligand 2)
- Fgf23 (fibroblast growth factor 23)
- Cyp2c24 (cytochrome P450, family 2, subfamily c, polypeptide 24)
- Fam20c (FAM20C, golgi associated secretory pathway kinase)
- Cfl1 (cofilin 1)
- Phex (phosphate regulating endopeptidase X-linked)
- Cxcl3 (C-X-C motif chemokine ligand 3)
- Gria1 (glutamate ionotropic receptor AMPA type subunit 1)
- Pth (parathyroid hormone)
- Dyrk1a (dual specificity tyrosine phosphorylation regulated kinase 1A)
- Icam1 (intercellular adhesion molecule 1)
- App (amyloid beta precursor protein)
- Dnmt3l (DNA methyltransferase 3 like)
- Qprt (quinolinate phosphoribosyltransferase)
- Cxcl1 (C-X-C motif chemokine ligand 1)
- Fut2 (fucosyltransferase 2)
- Clcn5 (Cl-/H+ antiporter 5)
- Calr (calreticulin)
- Nppb (natriuretic peptide B)
- Prdx1 (peroxiredoxin 1)
- Fn1 (fibronectin 1)
- Avp (arginine vasopressin)
- Cnnm2 (cyclin and CBS domain divalent metal cation transport mediator 2)
- Atp7a (ATPase copper transporting alpha)
- Osgep (O-sialoglycoprotein endopeptidase)
- Ptgs2 (prostaglandin-endoperoxide synthase 2)
- Alpl (alkaline phosphatase, biomineralization associated)
- Atp1a2 (ATPase Na+/K+ transporting subunit alpha 2)
- Mmadhc (metabolism of cobalamin associated D)
- Cyp2c6 (cytochrome P450, family 2, subfamily C, polypeptide 6)
- F12 (coagulation factor XII)
- Slc39a4 (solute carrier family 39 member 4)
- Gulo (gulonolactone (L-) oxidase)
- Tnf (tumor necrosis factor)
- Cth (cystathionine gamma-lyase)
- Cldn19 (claudin 19)
- F2 (coagulation factor II, thrombin)
- Cyp1a1 (cytochrome P450, family 1, subfamily a, polypeptide 1)
- Grin2a (glutamate ionotropic receptor NMDA type subunit 2A)
- G6pd (glucose-6-phosphate dehydrogenase)
- Tcn2 (transcobalamin 2)
- Cyp2c66 (cytochrome P450, family 2, subfamily c, polypeptide 66)
- Alb (albumin)
- Cox4i1 (cytochrome c oxidase subunit 4i1)
- F10 (coagulation factor X)
- Fxyd2 (FXYD domain-containing ion transport regulator 2)
- Ttpa (alpha tocopherol transfer protein)
- Mb (myoglobin)
- Grin2b (glutamate ionotropic receptor NMDA type subunit 2B)
- Slc52a2 (solute carrier family 52 member 2)
- Lipc (lipase C, hepatic type)
- Thap11 (THAP domain containing 11)
- Slc11a2 (solute carrier family 11 member 2)
- Slc19a1 (solute carrier family 19 member 1)
- Lmbrd1 (LMBR1 domain containing 1)
- Cxcl6 (C-X-C motif chemokine ligand 6)

Identifier: DOID:5113
Synonyms: deficiency disease; deficiency diseases
Parent terms: is a Malnutrition
Child terms with annotated genes: Keshan disease (6); primary hypomagnesemia (8); iron deficiency anemia (23); protein-energy malnutrition (5); riboflavin deficiency (1); Zinc Deficiency (1); Avitaminosis (83); Protein Deficiency (5)
